Relations of Homo sapiens COPE in curated interaction databases, through Pathway Commons

COPE interacts with ACSL3 (BioGRID) [PMID 35271311]; ADSL (BioGRID) [PMID 27684187]; AGO3 (BioGRID) [PMID 35271311]; AGR2 (BioGRID) [PMID 30575818]; ALDH7A1 (BioGRID) [PMID 35271311]; ALK (IntAct/BioGRID) [PMID 35384245]; AMFR (BioGRID) [PMID 32614325]; ANLN (BioGRID) [PMID 31586073]; APMAP (BioGRID) [PMID 35271311]; ARCN1 (BioGRID/HPRD) [PMID 12388752, 22939629, 26344197, 33961781, 35271311]; ARF1 (BioGRID/HPRD) [PMID 10921873]; ARF4 (BioGRID) [PMID 35271311]; ARF5 (BioGRID) [PMID 35271311]; ARL11 (BioGRID) [PMID 35844135]; ARL6IP5 (BioGRID) [PMID 35271311]; ATL2 (BioGRID) [PMID 33961781, 35271311]; ATL3 (BioGRID) [PMID 35271311]; ATP1A1 (BioGRID) [PMID 27684187]; ATP6AP2 (BioGRID) [PMID 33961781]; BAG1 (BioGRID) [PMID 34428256]; BAG3 (BioGRID) [PMID 23824909]; BAP1 (BioGRID) [PMID 32509391, 34591877, 35446349]; BCAP29 (BioGRID) [PMID 35271311]; BCAP31 (BioGRID) [PMID 35271311]; BCL2L14 (IntAct/BioGRID) [PMID 30833792].
COPE interacts with BET1L (HPRD) [PMID 12388752]; BIRC3 (BioGRID) [PMID 30948266]; BRCA1 (BioGRID) [PMID 22990118]; BUB3 (BioGRID) [PMID 27684187]; C3 (BioGRID) [PMID 35271311]; CANX (IntAct/BioGRID) [PMID 29568061, 35271311]; CAPZB (BioGRID) [PMID 35271311]; CASP4 (IntAct) [PMID 17353931]; CCDC115 (BioGRID) [PMID 35271311]; CCND2 (BioGRID) [PMID 27371349]; CCT8 (BioGRID) [PMID 27684187]; CD74 (IntAct/BioGRID) [PMID 30833792]; CDC37 (BioGRID) [PMID 27684187]; CDC42 (BioGRID) [PMID 31478661]; CDC42EP3 (IntAct/BioGRID) [PMID 32296183]; CEP55 (BioGRID) [PMID 35271311]; CFTR (IntAct/BioGRID) [PMID 26618866, 31324722, 36012204]; CGRRF1 (BioGRID) [PMID 32614325]; CHMP4C (BioGRID) [PMID 31586073]; CISD2 (BioGRID) [PMID 35271311]; CIT (BioGRID) [PMID 31586073]; CLEC16A (BioGRID) [PMID 36538041]; COPA (BIND/IntAct/BioGRID/HPRD) [PMID 8858162, 9482852, 9751720, 10921873, 12388752, 16169070 and 7 more]; COPB1 (BioGRID/HPRD) [PMID 8940050, 9482852, 9751720, 10921873, 12388752, 22939629 and 3 more]; COPB2 (BioGRID/HPRD) [PMID 9482852, 10921873, 12388752, 22939629, 33961781, 35271311].
COPE interacts with COPG1 (IntAct/BioGRID/HPRD) [PMID 9751720, 10921873, 12388752, 22863883, 22939629, 26344197 and 4 more]; COPG2 (BioGRID/HPRD) [PMID 10921873, 12388752, 22939629, 26344197, 27684187, 33961781 and 1 more]; COPZ1 (BioGRID) [PMID 27684187, 33961781, 35271311]; COPZ2 (BioGRID) [PMID 33961781]; COX14 (IntAct/BioGRID) [PMID 29568061]; COX4I1 (IntAct/BioGRID) [PMID 29568061]; CRYL1 (BioGRID) [PMID 27684187]; CTNNB1 (BioGRID) [PMID 27684187]; CUL3 (BioGRID) [PMID 35563538]; CXCR6 (BioGRID) [PMID 35831314]; CYLD (BioGRID) [PMID 31067453]; CYP20A1 (BioGRID) [PMID 35271311]; DCTN5 (BioGRID) [PMID 27684187]; DDRGK1 (BioGRID) [PMID 32807901]; DDX39B (BioGRID) [PMID 27684187]; DHCR24 (BioGRID) [PMID 35271311]; DHRS7 (BioGRID) [PMID 35271311]; DIMT1 (BioGRID) [PMID 27684187]; DLD (IntAct/BioGRID) [PMID 29128334]; DNAJA2 (BioGRID) [PMID 27684187]; DNAJC16 (BioGRID) [PMID 33957083]; DNAJC30 (BioGRID) [PMID 33957083]; DTNBP1 (BioGRID) [PMID 26344197]; E2F4 (BioGRID) [PMID 35253629]; EBAG9 (BioGRID) [PMID 34079125].
COPE interacts with ECT2 (BioGRID) [PMID 22990118, 31586073]; EEF1G (BioGRID) [PMID 27684187]; EEF2 (BioGRID) [PMID 27684187]; EFHC2 (IntAct/BioGRID) [PMID 25416956, 32296183]; EFTUD2 (BioGRID) [PMID 28515276]; EMC1 (BioGRID) [PMID 35271311]; EMC3 (BioGRID) [PMID 35271311]; EMC8 (BioGRID) [PMID 35271311]; EP300 (BioGRID) [PMID 33742100]; EPHA7 (IntAct/BioGRID) [PMID 35384245]; EPHA8 (IntAct/BioGRID) [PMID 35384245]; EPHB2 (IntAct/BioGRID) [PMID 35384245]; ERCC6 (BioGRID) [PMID 31722399]; ERGIC1 (BioGRID) [PMID 35271311]; ERGIC2 (BioGRID) [PMID 33961781]; ERGIC3 (BioGRID) [PMID 33961781]; ERLIN1 (BioGRID) [PMID 35271311]; ERP44 (BioGRID) [PMID 35271311]; ESYT1 (BioGRID) [PMID 35271311]; ESYT2 (BioGRID) [PMID 35271311]; FAM162A (BioGRID) [PMID 33961781]; FAM210A (BioGRID) [PMID 26472760]; FBXW7 (BioGRID) [PMID 33658012]; FGD5 (BioGRID) [PMID 33762435]; FGFR1 (IntAct/BioGRID) [PMID 35384245].
COPE interacts with FLT4 (IntAct/BioGRID) [PMID 35384245]; FN1 (IntAct/BioGRID) [PMID 19738201]; FZR1 (BioGRID) [PMID 33306668]; GANAB (BioGRID) [PMID 35271311]; GDPD1 (BioGRID) [PMID 35271311]; GHITM (BioGRID) [PMID 33961781]; GNG12 (BioGRID) [PMID 27684187]; GOLPH3 (BioGRID) [PMID 34473204]; GOLPH3L (BioGRID) [PMID 34473204]; GPATCH2 (BioGRID) [PMID 35271311]; GPRASP2 (BioGRID) [PMID 24778252]; GRAMD1A (BioGRID) [PMID 35271311]; GSPT1 (BioGRID) [PMID 27684187]; H2AC4 (BioGRID) [PMID 27248496]; H2AC8 (BioGRID) [PMID 27248496]; H2BC3 (BioGRID) [PMID 27248496]; H4C1 (BioGRID) [PMID 27248496]; H4C11 (BioGRID) [PMID 27248496]; H4C12 (BioGRID) [PMID 27248496]; H4C13 (BioGRID) [PMID 27248496]; H4C14 (BioGRID) [PMID 27248496]; H4C15 (BioGRID) [PMID 27248496]; H4C16 (BioGRID) [PMID 27248496]; H4C2 (BioGRID) [PMID 27248496]; H4C3 (BioGRID) [PMID 27248496].
COPE interacts with H4C4 (BioGRID) [PMID 27248496]; H4C5 (BioGRID) [PMID 27248496]; H4C6 (BioGRID) [PMID 27248496]; H4C8 (BioGRID) [PMID 27248496]; H4C9 (BioGRID) [PMID 27248496]; HDLBP (BioGRID) [PMID 36244648]; HERC2 (BioGRID) [PMID 25476789]; HEXIM1 (BioGRID) [PMID 29845934]; HORMAD2 (BioGRID) [PMID 33961781]; HSD17B10 (IntAct/BioGRID) [PMID 29128334]; HSD17B11 (BioGRID) [PMID 33961781, 35271311]; HSD17B12 (BioGRID) [PMID 35271311]; HSP90AB1 (BioGRID) [PMID 27684187]; HSPA8 (BioGRID) [PMID 27684187]; HUWE1 (BioGRID) [PMID 27684187]; ILVBL (BioGRID) [PMID 35271311]; INF2 (BioGRID) [PMID 27684187]; INSIG2 (BioGRID) [PMID 32322062]; INSR (IntAct/BioGRID) [PMID 35384245]; ITFG1 (BioGRID) [PMID 25437307]; KIF14 (BioGRID) [PMID 31586073]; KIF20A (BioGRID) [PMID 31586073]; KIF23 (BioGRID) [PMID 31586073]; KIF5B (BioGRID) [PMID 22863883, 27684187]; LBR (BioGRID) [PMID 27684187].
COPE interacts with LCLAT1 (BioGRID) [PMID 35271311]; LEMD3 (BioGRID) [PMID 35271311]; LLGL1 (BioGRID) [PMID 24981860]; LMAN1 (BioGRID) [PMID 22337587]; LMAN2L (BioGRID) [PMID 35271311]; LMNA (BioGRID) [PMID 27684187]; LRRK2 (IntAct) [PMID 24725412]; MATR3 (BioGRID) [PMID 27684187]; MBD1 (IntAct/BioGRID) [PMID 21653829]; MCFD2 (BioGRID) [PMID 26344197, 35271311]; MCM5 (BioGRID) [PMID 26344197]; MDC1 (BioGRID) [PMID 22990118]; MECOM (BioGRID) [PMID 30462309]; MICAL2 (BioGRID) [PMID 27684187, 35271311]; MOB3C (BioGRID) [PMID 37536630]; MUSK (IntAct/BioGRID) [PMID 35384245]; MYH6 (IntAct/BioGRID) [PMID 26496610]; MYO1C (BioGRID) [PMID 27684187]; NBAS (BioGRID) [PMID 35271311]; NCL (BioGRID) [PMID 27684187]; NDC1 (BioGRID) [PMID 35271311]; NEMF (BioGRID) [PMID 35831314]; NGEF (IntAct/BioGRID) [PMID 32203420]; NPM1 (BioGRID) [PMID 23402259]; NRM (BioGRID) [PMID 35271311].
COPE interacts with NSDHL (BioGRID) [PMID 35271311]; NSF (BioGRID) [PMID 35271311]; NTRK1 (IntAct/BioGRID) [PMID 25921289, 35384245]; NTRK3 (IntAct/BioGRID) [PMID 35384245]; NUCB2 (BioGRID) [PMID 35271311]; NUDCD1 (IntAct/BioGRID) [PMID 25036637, 35271311]; NUDCD2 (BioGRID) [PMID 32665550]; OGFOD1 (BioGRID) [PMID 35831314]; OSBPL8 (BioGRID) [PMID 35271311]; OSBPL9 (BioGRID) [PMID 26344197]; OXSR1 (BioGRID) [PMID 27684187]; P2RY6 (IntAct/BioGRID) [PMID 30833792]; P4HA1 (BioGRID) [PMID 35271311]; PARK7 (BioGRID) [PMID 27684187]; PAXIP1 (BioGRID) [PMID 22990118]; PCBP1 (BioGRID) [PMID 27684187]; PDZD8 (BioGRID) [PMID 35271311]; PEX11B (BioGRID) [PMID 27684187]; PHB1 (BioGRID) [PMID 27025967]; PIGK (BioGRID) [PMID 35271311]; PLEKHA4 (BioGRID) [PMID 31091453]; PLGRKT (IntAct) [PMID 29568061]; POLR1A (BioGRID) [PMID 35831314]; PPIP5K2 (BioGRID) [PMID 35271311]; PPM1G (IntAct/BioGRID) [PMID 27880917, 35271311].
COPE interacts with PPP2CA (BioGRID) [PMID 27684187]; PRDM16 (BioGRID) [PMID 30462309]; PRDX2 (BioGRID) [PMID 35271311]; PRDX3 (BioGRID) [PMID 27684187]; PRDX4 (BioGRID) [PMID 35271311]; PRKDC (BioGRID) [PMID 27684187]; PRKN (BioGRID) [PMID 35256949]; PRXL2A (BioGRID) [PMID 35271311]; PSAT1 (BioGRID) [PMID 27684187, 35271311]; PSMA1 (BioGRID) [PMID 27684187]; PSMD12 (BioGRID) [PMID 26344197]; PSMD2 (BioGRID) [PMID 27684187]; PTBP3 (BioGRID) [PMID 35271311]; PTPN1 (BioGRID) [PMID 32877691]; PTPN14 (IntAct) [PMID 22810586]; PTRH2 (BioGRID) [PMID 29568061]; PXN (BioGRID) [PMID 27684187]; QPCTL (BioGRID) [PMID 27684187]; RAB13 (BioGRID) [PMID 27684187]; RAB18 (BioGRID) [PMID 35271311]; RAB3GAP1 (BioGRID) [PMID 35271311]; RAB3GAP2 (BioGRID) [PMID 35271311]; RABGAP1 (BioGRID) [PMID 22863883]; RAC1 (BioGRID) [PMID 27684187]; RAF1 (BioGRID) [PMID 36244648].
COPE interacts with RARA (BioGRID) [PMID 23402259]; RCHY1 (BioGRID) [PMID 17721809]; RCN1 (BioGRID) [PMID 35271311]; REEP2 (BioGRID) [PMID 35271311]; REEP4 (BioGRID) [PMID 35271311]; REEP5 (BioGRID) [PMID 35271311]; RHOG (IntAct) [PMID 33513601]; RIGI (BioGRID) [PMID 32513696]; RNF213 (IntAct/BioGRID) [PMID 30833792]; ROR2 (IntAct/BioGRID) [PMID 35384245]; ROS1 (IntAct/BioGRID) [PMID 35384245]; RPL12 (BioGRID) [PMID 27684187]; RPL3 (BioGRID) [PMID 27684187]; RPL4 (BioGRID) [PMID 27684187]; RPS15A (BioGRID) [PMID 27684187]; RPS27A (BioGRID) [PMID 35271311]; RPS28 (BioGRID) [PMID 27684187]; RPS3 (BioGRID) [PMID 27684187]; RPS5 (BioGRID) [PMID 27684187]; RTN3 (BioGRID) [PMID 35271311]; RUFY1 (BioGRID) [PMID 36282215]; RUVBL2 (BioGRID) [PMID 27684187]; SACM1L (IntAct/BioGRID) [PMID 14527956, 27684187, 33961781, 35271311]; SAMHD1 (BioGRID) [PMID 27684187]; SCFD1 (BioGRID) [PMID 35271311].
COPE interacts with SCYL1 (BioGRID) [PMID 30631079, 35271311]; SCYL3 (BioGRID) [PMID 35271311]; SEC61B (BioGRID) [PMID 27684187]; SEPTIN2 (BioGRID) [PMID 22863883, 35271311]; SEPTIN5 (BioGRID) [PMID 35271311]; SEPTIN7 (BioGRID) [PMID 35271311]; SEPTIN8 (BioGRID) [PMID 35271311]; SF3B2 (BioGRID) [PMID 26344197]; SF3B3 (BioGRID) [PMID 26344197]; SF3B4 (BioGRID) [PMID 26344197]; SF3B5 (BioGRID) [PMID 26344197]; SHMT2 (BioGRID) [PMID 22658674]; SLC15A3 (IntAct/BioGRID) [PMID 30833792]; SLC16A11 (IntAct) [PMID 28666119]; SLMAP (BioGRID) [PMID 35271311]; SMARCAL1 (IntAct/BioGRID) [PMID 24981860]; SMC1A (BioGRID) [PMID 35831314]; SMC3 (BioGRID) [PMID 35831314]; SMIM11 (BioGRID) [PMID 35271311]; SOX2 (BioGRID) [PMID 34732716]; SPCS1 (BioGRID) [PMID 35271311]; SPTAN1 (BioGRID) [PMID 27684187]; SPTBN1 (BioGRID) [PMID 27684187]; SRSF2 (BioGRID) [PMID 26344197]; SRSF3 (BioGRID) [PMID 26344197].
COPE interacts with STAG2 (BioGRID) [PMID 26344197]; STAT3 (IntAct/BioGRID) [PMID 35140242]; STYK1 (IntAct/BioGRID) [PMID 35384245]; SUGP2 (BioGRID) [PMID 35271311]; SULT1C4 (BioGRID) [PMID 26344197]; SUN2 (BioGRID) [PMID 27684187, 35271311]; TCTN3 (IntAct/BioGRID) [PMID 26638075]; TECR (BioGRID) [PMID 35271311]; TEX2 (BioGRID) [PMID 35271311]; TGOLN2 (IntAct/BioGRID) [PMID 29568061, 35696571]; TIPARP (BioGRID) [PMID 35439318]; TM9SF3 (BioGRID) [PMID 35271311]; TMED10 (BioGRID) [PMID 9751720]; TMED5 (BioGRID) [PMID 35271311]; TMEM17 (IntAct/BioGRID) [PMID 26638075]; TMEM259 (BioGRID) [PMID 32738194]; TMEM263 (BioGRID) [PMID 35271311]; TMEM38B (BioGRID) [PMID 35271311]; TMX1 (BioGRID) [PMID 35271311]; TNFAIP1 (BioGRID) [PMID 35271311]; TNIP2 (BioGRID) [PMID 27609421]; TRIM25 (BioGRID) [PMID 29117863]; TRIM67 (BioGRID) [PMID 36215168]; TRIP10 (BioGRID) [PMID 26344197]; TSG101 (IntAct) [PMID 19549727].
COPE interacts with TUBA4A (BioGRID) [PMID 27684187]; TUBB (BioGRID) [PMID 27684187]; TUBB3 (BioGRID) [PMID 27684187]; TUBGCP4 (BioGRID) [PMID 27684187]; TUFM (BioGRID) [PMID 27684187]; UBC (BioGRID) [PMID 16196087]; UBE2M (BioGRID) [PMID 28581483]; UNC93B1 (IntAct/BioGRID) [PMID 30833792]; USO1 (BioGRID) [PMID 27684187]; VAPA (BioGRID) [PMID 35271311]; VAPB (BioGRID) [PMID 35271311]; VAV1 (IntAct/BioGRID) [PMID 32203420]; VCP (BioGRID) [PMID 23383273]; VDAC1 (IntAct/BioGRID) [PMID 29128334]; VIRMA (BioGRID) [PMID 29507755]; WBP2 (BioGRID) [PMID 27578003]; WDR11 (BioGRID) [PMID 35271311]; WDR5 (BioGRID) [PMID 33022573]; WIPI2 (BioGRID) [PMID 30340022]; XPO1 (BioGRID) [PMID 26673895]; XRCC3 (IntAct/BioGRID) [PMID 26496610]; XRN1 (BioGRID) [PMID 27684187]; YIF1A (BioGRID) [PMID 35271311]; YWHAE (BioGRID) [PMID 27684187]; YWHAQ (BioGRID) [PMID 27684187].
COPE interacts with YWHAZ (BioGRID) [PMID 27684187]; ZC3H18 (BioGRID) [PMID 29298432]; ZNF511 (BioGRID) [PMID 27684187]; ZNF598 (BioGRID) [PMID 28685749]; ZRANB1 (BioGRID) [PMID 35944360]; ZW10 (BioGRID) [PMID 35271311].
COPE is in a complex with ARCN1 (IntAct) [PMID 14681455, 14729954, 17360540, 33378371]; COPA (IntAct) [PMID 14681455, 14729954, 17360540, 33378371]; COPB1 (IntAct) [PMID 14681455, 14729954, 17360540, 33378371]; COPB2 (IntAct) [PMID 14681455, 14729954, 17360540, 33378371]; COPG1 (IntAct) [PMID 14681455, 14729954, 17360540, 33378371]; COPG2 (IntAct) [PMID 14681455, 14729954, 17360540, 33378371]; COPZ1 (IntAct) [PMID 14681455, 14729954, 17360540, 33378371]; COPZ2 (IntAct) [PMID 14681455, 14729954, 17360540, 33378371].